PMC4232400 F5
Homo sapiens, Enrichr library PFOCR Pathways 2023

Study: PMC4232400
Set type: genes read from a pathway figure of a published paper
Resource: https://pfocr.wikipathways.org/

Genes (9):
CHKA, CHPT1, ETNK2, LPCAT3, PCYT2, PEMT, PISD, PTDSS1, PTDSS2
